Gene set: UDP-glucuronic Acid
Species: Homo sapiens
Database: Enrichr library Metabolomics Workbench Metabolites 2022
Set type: enzymes and proteins linked to a metabolite
Resource: https://www.metabolomicsworkbench.org/

Genes (23):
- UGDH (UDP-glucose 6-dehydrogenase)
- UGT1A1 (UDP glucuronosyltransferase family 1 member A1)
- UGT1A8 (UDP glucuronosyltransferase family 1 member A8)
- UGT2B28 (UDP glucuronosyltransferase family 2 member B28)
- UGT2B17 (UDP glucuronosyltransferase family 2 member B17)
- UGT2A2 (UDP glucuronosyltransferase family 2 member A2)
- UGT2B10 (UDP glucuronosyltransferase family 2 member B10)
- UGT1A5 (UDP glucuronosyltransferase family 1 member A5)
- CHPF2 (chondroitin polymerizing factor 2)
- UGT1A4 (UDP glucuronosyltransferase family 1 member A4)
- UGT1A7 (UDP glucuronosyltransferase family 1 member A7)
- UGT1A10 (UDP glucuronosyltransferase family 1 member A10)
- UGT2B7 (UDP glucuronosyltransferase family 2 member B7)
- UGT2B11 (UDP glucuronosyltransferase family 2 member B11)
- CHSY1 (chondroitin sulfate synthase 1)
- UGT2B15 (UDP glucuronosyltransferase family 2 member B15)
- UGT1A6 (UDP glucuronosyltransferase family 1 member A6)
- UXS1 (UDP-glucuronate decarboxylase 1)
- UGT2A1 (UDP glucuronosyltransferase family 2 member A1 complex locus)
- CHSY3 (chondroitin sulfate synthase 3)
- UGT1A3 (UDP glucuronosyltransferase family 1 member A3)
- UGT2B4 (UDP glucuronosyltransferase family 2 member B4)
- UGT1A9 (UDP glucuronosyltransferase family 1 member A9)
